Set: peroxisomal matrix (GO:0005782)
Species: Caenorhabditis elegans
Database: WormEnrichr library Coexpression Predicted GO Cellular Component 2018
Set type: genes predicted for the term from their co-expression with genes already linked to it

Genes (96):
prx-5, C17C3.1, dhs-3, lec-5, Y51A2D.13, R07E3.1, lbp-5, acox-1.1, acox-3, unc-98, adah-1, ges-1, R09F10.1, nhr-69, prx-13, paf-2, W03F9.4, sulp-8, bar-1, gpa-12, Y87G2A.2, dcar-1, gst-42, C26C6.9, ech-8,
Y38F2AR.12, gpd-2, nhr-80, mak-1, tmem-135, ets-9, dif-1, hrg-1, hpd-1, icl-1, B0395.3, ncr-1, atf-4, T20B3.1, sta-2, amph-1, D2030.2, vhp-1, kmo-1, gpd-3, daf-22, nlt-1, F58A6.1, dao-3, C15B12.1,
Y70G10A.3, mecr-2, pmk-3, mdh-1, glc-1, pqm-1, ctl-1, acox-1.6, vem-1, lonp-2, dgat-2, cytb-5.1, best-14, nhr-8, ctl-2, fut-1, Y25C1A.13, acdh-10, hmit-1.3, hacl-1, mdl-1, acdh-7, anmt-3, maoc-1, fshr-1,
B0228.7, F35F10.1, kgb-1, dhs-28, pqn-24, F47E1.2, Y32F6B.1, jun-1, R11F4.1, prx-6, D2021.4, cpt-2, sgk-1, dhp-1, tsp-1, egl-44, sma-10, F25E2.3, cpt-5, Y105C5A.24, F20D6.11
